Organism: Homo sapiens
Source: Human Phenotype Ontology gene annotations

Genes with this phenotype in their diseases (30):
- ADA (adenosine deaminase): severe combined immunodeficiency, autosomal recessive, T cell-negative, B cell-negative, NK cell-negative, due to adenosine deaminase deficiency (OMIM:102700, 1/1)
- AIRE (autoimmune regulator): autoimmune polyendocrine syndrome type 1 (OMIM:240300, 7/9); Autoimmune polyendocrinopathy type 1 (ORPHA:3453, very frequent)
- CARD9 (caspase recruitment domain family member 9): predisposition to invasive fungal disease due to CARD9 deficiency (OMIM:212050)
- CARMIL2 (capping protein regulator and myosin 1 linker 2): severe combined immunodeficiency due to CARMIL2 deficiency (OMIM:618131, 3/6)
- CIITA (class II major histocompatibility complex transactivator): Immunodeficiency by defective expression of MHC class II (ORPHA:572, frequent); MHC class II deficiency (OMIM:209920)
- COPZ1 (coat protein complex I subunit zeta 1): severe congenital neutropenia 12 (OMIM:621439, 1/1)
- EPG5 (ectopic P-granules 5 autophagy tethering factor): Vici syndrome (OMIM:242840)
- IKBKB (inhibitor of nuclear factor kappa B kinase subunit beta): immunodeficiency 15a (OMIM:618204, 1/4)
- IKBKG (inhibitor of nuclear factor kappa B kinase regulatory subunit gamma): Hypohidrotic ectodermal dysplasia with immunodeficiency (ORPHA:98813, frequent)
- IKZF2 (IKAROS family zinc finger 2): immunodysregulation with variable immunodeficiency and autoimmunity (OMIM:621233, 1/1)
- IL17F (interleukin 17F): candidiasis, familial, 6 (OMIM:613956)
- IL17RA (interleukin 17 receptor A): immunodeficiency 51 (OMIM:613953, 1/1)
- IL17RC (interleukin 17 receptor C): candidiasis, familial, 9 (OMIM:616445, 3/3)
- IL2RG (interleukin 2 receptor subunit gamma): T-B+NK- severe combined immunodeficiency due to gamma chain deficiency (ORPHA:276, occasional)
- IL6ST (interleukin 6 cytokine family signal transducer): hyper-IgE recurrent infection syndrome 4A, autosomal dominant (OMIM:619752, 1/11)
- IL7R (interleukin 7 receptor): immunodeficiency 104 (OMIM:608971, 1/1)
- ITGB2 (integrin subunit beta 2): leukocyte adhesion deficiency 1 (OMIM:116920, 1/1)
- MAP3K14 (mitogen-activated protein kinase kinase kinase 14): immunodeficiency 112 (OMIM:620449, 1/2)
- NFKBIA (NFKB inhibitor alpha): Hypohidrotic ectodermal dysplasia with immunodeficiency (ORPHA:98813, frequent)
- PGM3 (phosphoglucomutase 3): immunodeficiency 23 (OMIM:615816, 4/9)
- RFX5 (regulatory factor X5): Immunodeficiency by defective expression of MHC class II (ORPHA:572, frequent)
- RFXANK (regulatory factor X associated ankyrin containing protein): Immunodeficiency by defective expression of MHC class II (ORPHA:572, frequent); MHC class II deficiency 2 (OMIM:620815, 1/1)
- RFXAP (regulatory factor X associated protein): Immunodeficiency by defective expression of MHC class II (ORPHA:572, frequent)
- SP110 (SP110 nuclear body protein): Hepatic veno-occlusive disease-immunodeficiency syndrome (ORPHA:79124, occasional)
- SREBF1 (sterol regulatory element binding transcription factor 1): hereditary mucoepithelial dysplasia (OMIM:158310)
- STAT1 (signal transducer and activator of transcription 1): STAT1-related autoimmune enteropathy and endocrinopathy-susceptibility to chronic infections syndrome (ORPHA:391487, very frequent); autoimmune enteropathy and endocrinopathy - susceptibility to chronic infections syndrome (OMIM:614162)
- STAT3 (signal transducer and activator of transcription 3): Autosomal dominant hyper-IgE syndrome due to STAT3 deficiency (ORPHA:2314, frequent); hyper-IgE recurrent infection syndrome 1, autosomal dominant (OMIM:147060, 17/35)
- STK4 (serine/threonine kinase 4): combined immunodeficiency due to STK4 deficiency (OMIM:614868, 3/3)
- ZAP70 (zeta chain of T cell receptor associated protein kinase 70): Combined immunodeficiency due to ZAP70 deficiency (ORPHA:911, occasional)
- ZNF341 (zinc finger protein 341): hyper-IgE recurrent infection syndrome 3, autosomal recessive (OMIM:618282)

Further genes annotated to more specific terms (29):
- AP3B1 (adaptor related protein complex 3 subunit beta 1)
- CD247 (CD247 molecule)
- CD3D (CD3 delta subunit of T-cell receptor complex)
- CD3E (CD3 epsilon subunit of T-cell receptor complex)
- CD3G (CD3 gamma subunit of T-cell receptor complex)
- CD40LG (CD40 ligand)
- CLEC7A (C-type lectin domain containing 7A)
- CORO1A (coronin 1A)
- DCLRE1C (DNA cross-link repair 1C)
- DOCK2 (dedicator of cytokinesis 2)
- FOXN1 (forkhead box N1)
- IL2RA (interleukin 2 receptor subunit alpha)
- ITPR3 (inositol 1,4,5-trisphosphate receptor type 3)
- JAK3 (Janus kinase 3)
- KNSTRN (kinetochore localized astrin (SPAG5) binding protein)
- LCK (LCK proto-oncogene, Src family tyrosine kinase)
- MAN2B2 (mannosidase alpha class 2B member 2)
- MVK (mevalonate kinase)
- NCF2 (neutrophil cytosolic factor 2)
- PIK3CD (phosphatidylinositol-4,5-bisphosphate 3-kinase catalytic subunit delta)
- PIK3R1 (phosphoinositide-3-kinase regulatory subunit 1)
- RAG1 (recombination activating 1)
- RAG2 (recombination activating 2)
- RORC (RAR related orphan receptor C)
- TFRC (transferrin receptor)
- TLR8 (toll like receptor 8)
- TRAC (T cell receptor alpha constant)
- TRAF3IP2 (TRAF3 interacting protein 2)
- WDR1 (WD repeat domain 1)

Phenotype: Recurrent mucocutaneous candidiasis
Recurrent or persistent superficial Candida infections of the skin, mucous membranes, and nails.
Identifier: HP:0002728
Synonyms: Chronic candidiasis of mucosa, skin and nails; Chronic mucocutaneous candidiasis; Mucocutaneous candidiasis; Persistent mucocutaneous candidiasis
Parent terms: is a Recurrent cutaneous fungal infections; is a Unusual fungal skin infection
Child terms with annotated genes: Chronic intestinal candidiasis (1); Recurrent oral thrush (37); Recurrent vulvovaginal candidiasis (3)
